Organism: Gallus gallus
Source: miEAA, miRBase Chromosomes mature

microRNAs (2):
gga-let-7l-3p, gga-let-7l-5p

microRNA set: AADN04005513.1
